Ethanol metabolism resulting in production of ROS by CYP2E1
Homo sapiens, miEAA, miRPathDB WikiPathways mature

microRNAs (10):
- hsa-miR-892b
- hsa-miR-204-5p
- hsa-miR-125a-5p
- hsa-miR-326
- hsa-miR-31-3p
- hsa-miR-4480
- hsa-miR-142-5p
- hsa-miR-33a-5p
- hsa-miR-203a-3p
- hsa-miR-433-3p
